Relations of Homo sapiens LEFTY2 in MSigDB transcription factor motif sets, through Pathway Commons

LEFTY2 has its expression controlled by ESR1; PPARA; SMAD1.